# PD230519

Organism: Homo sapiens
Source: Probes & Drugs

Targets (6):
- AMPC: biochemical pActivity 4.25
- FBXO3 (F-box protein 3): biochemical pActivity 4.6
- FFP: biochemical pActivity 4.25
- PTPN11 (protein tyrosine phosphatase non-receptor type 11): biochemical pActivity 5.6
- RORC (RAR related orphan receptor C): biochemical pActivity 5.8
- TGR: biochemical pActivity 4.6
